# sarcoglycan complex

Organism: Macaca mulatta
Source: Gene Ontology annotations
Aspect: cellular component
Evidence codes: IBA biological aspect of ancestor; IEA electronic annotation

A protein complex formed of four sarcoglycans plus sarcospan; there are six known sarcoglycans: alpha-, beta-, gamma-, delta-, epsilon- and zeta-sarcoglycan; all are N-glycosylated single-pass transmembrane proteins. The sarcoglycan-sarcospan complex is a subcomplex of the dystrophin glycoprotein complex, and is fixed to the dystrophin axis by a lateral association with the dystroglycan complex.

Genes annotated directly (6):
- LRRC66 (leucine rich repeat containing 66): part of, IEA
- SGCA (sarcoglycan alpha): part of, IBA; IEA
- SGCD (sarcoglycan delta): part of, IBA; IEA
- SGCE (sarcoglycan epsilon): part of, IEA; IBA
- SGCG (sarcoglycan gamma): part of, IEA; IBA
- SGCZ (sarcoglycan zeta): part of, IBA; IEA

Identifier: GO:0016012
Synonyms: sarcoglycan-sarcospan complex
Parent terms: is a plasma membrane protein complex; part of dystroglycan complex
